GO term: proteasome-activating activity
Species: Arabidopsis thaliana
Database: Gene Ontology annotations
Description: Catalysis of the reaction: ATP + H2O = ADP + phosphate, which promotes unfolding of protein substrates, and channel opening of the core proteasome.
Identifier: GO:0036402
Synonyms: ATPase involved in positive regulation of proteasomal protein catabolic process; proteasomal ATPase activity; proteasome-activating ATPase activity
Parent terms: is a polypeptide conformation or assembly isomerase activity; is a ATP-dependent activity
Aspect: molecular function
Evidence codes: IBA biological aspect of ancestor

Genes annotated directly: enables, IBA (12):
- AT1G45000 (AAA-type ATPase family protein)
- AT1G53780 (26S proteasome regulatory complex ATPase)
- AT4G04180 (P-loop containing nucleoside triphosphate hydrolases superfamily protein)
- AT5G20000 (AAA-type ATPase family protein)
- RPT1A (regulatory particle triple-A 1A)
- RPT2a (regulatory particle AAA-ATPase 2A)
- RPT2b (AAA-type ATPase family protein)
- RPT3 (regulatory particle triple-A ATPase 3)
- RPT4A (regulatory particle triple-A ATPase 4A)
- RPT5A (regulatory particle triple-A ATPase 5A)
- RPT5B (26S proteasome AAA-ATPase subunit RPT5B)
- RPT6A (regulatory particle triple-A ATPase 6A)
